Organism: Drosophila melanogaster
Source: GTRD 18.06
Method: at least one ChIP-seq meta-cluster of the factor in the promoter, -1000 to +100 bp from the transcription start site

Bound genes (440):
Coq4, CG5973, eIF2Bbeta, CG14610, Adck1, dve, dnc, tko, CG7737, sloth2, CG12194, Tmem18, Nacalpha, Sin3A, Alg3, GatA, simj, lncRNA:CR31044, ph-p, sbb, cm, RpL9, omd, PAN3, Ak3,
RpL8, MFS18, Cipc, RpS29, CHES-1-like, Sar1, eEF1gamma, sds22, Pex11ab, Rtf1, bowl, sp3, Neb-cGP, CG7849, CG5805, lncRNA:CR30055, CG42699, CG12935, Atat, nxf4, drl, CG6983, TfIIA-S, CG1812, CG32176,
srp, asRNA:CR45134, CG5510, eIF6, swa, CG15120, CG46321, RpL17, dre4, nanos, CG6345, mir-4981, bun, snoRNA:Psi28S-1232, CG4267, lncRNA:CR43704, Setx, Rgl, unc-5, mRpS10, RpS18, Rtnl1, Nubp2, pkaap, Ugalt,
RabGGTa, CIA30, CG10931, tank, CG11658, CG34290, Tob, hyx, RpL24, snoRNA:Or-aca5, frc, FBgn0037010, Pde8, CG14100, lncRNA:CR44727, Spn88Eb, lncRNA:CR44895, RpL31, mir-275, CG43390, Hs2st, CG11779, CG11444, Ripalpha, CG13917,
RpL3, Hers, CG8079, CG15771, CG7565, trbd, GCS2beta, Sec61alpha, wit, lncRNA:CR44714, Nelf-E, Dus2, Nost, Wdr62, MFS10, Pvf1, Fer1HCH, MYPT-75D, lncRNA:CR44759, CG7841, ftz-f1, CG1792, Dgk, rhea, PNPase,
mars, muskelin, lin-52, Fib, Brf, SNF4Agamma, snoRNA:Psi18S-1275, Snx27, Trf2, yps, Sptr, Uck, lncRNA:CR45277, RanGAP, CG10747, sgg, dmt, CG1275, l(1)G0320, asRNA:CR44169, Vha16-5, CG42788, snoRNA:U49:66Db, CG33170, Mnat9,
Regnase-1, mal, CG33792, l(2)k09848, Kank, CG43293, CG5611, Nt5b, tRNA:Trp-CCA-2-2, red, snRNA:U6:96Ac, snoRNA:Me28S-G3255a, FBgn0261381, B4, FAM21, CG4049, RpL34b, Cyp6u1, HmgZ, CG32486, FBgn0003328, Nup154, CG3437, CG14223, Ac78C,
Rpt5, CG11857, Irbp18, Fer2LCH, crp, CG30122, Syx4, plu, RhoGAP19D, Tcs5, mtSSB, CG13018, E23, CG12299, puc, mamo, RpS28b, CG2816, Cp190, bark, scyl, CG7379, CG9004, CG1806, CG11964,
corto, CenG1A, Lon, Daxx, Shrm, CG8892, Nup37, asRNA:CR43257, CG1607, CG11257, glob1, snoRNA:Me28S-A982a, mus301, tRNA:Asp-GTC-1-4, Rac2, CG5757, Mkp3, imd, snoRNA:Me18S-C1831, jp, chb, CG8908, CG3253, bs, Sarm,
tzn, CG31886, CG13896, SLIRP2, kel, brk, Rok, ninaG, hpo, ttk, Glo1, Rack1, tRNA:Thr-AGT-1-4, RanBP3, lncRNA:CR44619, ATPsynF, Stt3A, Tret1-1, CG3085, Prps, Dll, Hsp22, Trp1, Mrp4, Sod3,
CG7099, Chro, CG3548, pds5, Gycalpha99B, GstE13, Ing5, CG14965, MED6, CG13016, CG5335, Ciao1, CHMP2B, mir-305, CG32115, RhoGAP71E, RpL23A, RpS27, CheA56a, l(2)gd1, snRNA:U1:95Ca, fz, Gs2, goe, CG11145,
Drip, bcd, Reg-5, FBgn0261353, Rlip, CG14762, cpo, Snoo, RpL27, Smyd3, CG14434, CNT2, Ten-m, asRNA:CR45928, RpL27A, CG4502, smp-30, CG8320, DUBAI, mRpS23, Gpat4, Hsp83, Sema1a, Mtl, Fur1,
dar1, shot, CG7656, MP1, Mppe, CG3609, FBgn0036999, snoRNA:U49:66Da, chif, CG46339, Vps33B, Elp5, Sgt, jvl, lolal, Ufsp1, sloth1, snoRNA:Me18S-C1096, CG8132, mts, mRpL23, CAH3, FBgn0259705, raw, bves,
CG3552, Jupiter, Ufd4, RpL14, Phs, Shc, lncRNA:CR46258, CG5131, CG4338, Gprk2, PIG-F, Abl, CG33116, Kap-alpha3, Pyroxd1, Ets96B, Dp1, CG6693, moody, E(spl)mbeta-HLH, sea, Son, lncRNA:CR31840, Ssl1, CG13506,
snoRNA:Me18S-A425, Reps, par-6, kuz, RpS10b, P5CDh1, snoRNA:229, disco, Smg5, CG3588, CG31855, CG7582, jagn, lncRNA:CR45643, Neos, Uhg4, Lk6, CG31279, Caf1-180, TRAM, ND-ASHI, jbug, CG5098, Dyrk2, EMC4,
FBgn0259704, Z600, msn, CG7601, CG3625, HPS1, CG15390, FBgn0028336, CG12929, tai, mbl, Ufd1, chn, stv, CG11180, D19B, Fmr1, apt, Kah, RpL18, CG9003, sub, Msp300, Fem-1, RpL7,
nej, CG8188, RpS19a, snoRNA:Psi28S-2949, APP-BP1, Sptz, Hr3, Hr96, Fbxl4, ush, lncRNA:CR44717, aralar1, Boot, CG31674, jigr1, CG13501, mRpL41, Polr2F, CG10600, CG2656, CG11710, bgcn, CG3698, CG7231, CG3009,
FBgn0004364, CG33169, Naa80, Unr, Mkk4, lncRNA:CR45962, Adk3, Gug, MAPk-Ak2, yki, EMC6, P5cr, Art3, Mau2, CG34126

Factor: gro (groucho)
